# Neurodegeneration with Brain Iron Accumulation 9

Organism: Rattus norvegicus
Source: Rat Genome Database disease ontology annotations
Evidence codes: ISO sequence orthology

A disease characterized by global developmental delay apparent from infancy and progressive neurodegeneration of motor and cognitive skills. Caused by heterozygous mutation in the FTH1 gene on chromosome 11q12.

Genes annotated directly (1):
- Fth1 (ferritin heavy chain 1): ISO from ClinVar; ISO from OMIM

Identifier: DOID:9006072
Synonyms: NBIA9
Parent terms: is a neurodegeneration with brain iron accumulation
